Organism: Caenorhabditis elegans
Source: WormBase anatomy annotations

Genes expressed here (35):
- pig-1 (Maternal embryonic leucine zipper kinase): uncertain, WBPaper00027680
- lst-5 (C2H2-type domain-containing protein): WBPaper00050572
- nhr-57 (Nuclear hormone receptor family member nhr-57): WBPaper00056812
- mir-84 (ncRNA): WBPaper00025025
- lin-36 (Protein lin-36): WBPaper00003632
- cki-2 (Cyclin-dependent kinase inhibitor domain-containing protein): WBPaper00034720
- sel-2 (Putative neurobeachin homolog): WBPaper00028987 | uncertain, WBPaper00005281
- egl-17 (uncharacterized protein): WBPaper00003045
- vang-1 (Vang-like protein): WBPaper00032129
- mom-2 (Protein mom-2): WBPaper00024383; WBPaper00028436
- dep-1 (Receptor-type tyrosine-protein phosphatase dep-1): WBPaper00025197
- egl-18 (Putative transcription factor egl-18): WBPaper00005609; WBPaper00006429
- eps-8 (SAM domain-containing protein;SH3 domain-containing protein): WBPaper00027626
- eor-2 (EOR-2): WBPaper00005344
- dre-1 (F-box domain-containing protein;F-box protein dre-1): WBPaper00029151
- ddb-1 (DNA damage-binding protein 1): WBPaper00028868
- lin-12 (lin-12/Notch intracellular domain): WBPaper00002277
- ceh-20 (Homeobox protein ceh-20): WBPaper00028766
- W05B10.4 (Ras-associating domain-containing protein): WBPaper00005281
- cwn-2 (Protein Wnt-2): WBPaper00028436
- alx-1 (Apoptosis-linked gene 2-interacting protein X 1): WBPaper00026869
- eor-1 (C2H2-type domain-containing protein;Zinc finger protein): WBPaper00005344
- sel-8 (Protein lag-3): uncertain, WBPaper00004207
- gon-4 (GON-4-like protein): uncertain, WBPaper00004450
- sur-2 (Mediator of RNA polymerase II transcription subunit 23): WBPaper00002286
- daf-12 (Nuclear hormone receptor HR3;Nuclear hormone receptor family member daf-12): WBPaper00004181
- cdf-1 (Cation diffusion facilitator family protein 1;Zinc transporter 1): WBPaper00005255
- let-765 (Protein strawberry notch homolog): WBPaper00036029
- dab-1 (PID domain-containing protein): WBPaper00006219
- plx-1 (Sema domain-containing protein): WBPaper00005257; WBPaper00025240
- ect-2 (Protein ECT2): WBPaper00026774
- lin-17 (Frizzled-4): WBPaper00002543
- pry-1 (Axin-like protein pry-1): uncertain, WBPaper00005278
- smp-1 (Sema domain-containing protein;Semaphorin-1A): WBPaper00025240
- mab-5 (Homeobox protein mab-5): WBPaper00001798

Structure: vulval cell
Hermaphrodite vulva
Identifier: WBbt:0004448
Parent terms: is a vulval syncytia precursor
